Transcription factor: ZNF653 (zinc finger protein 653)
Species: Homo sapiens
Database: ChEA3 tissue library, liver
Content: genes co-expressed with the factor in samples of this tissue

Co-expressed genes (300):
HRAS, CACTIN, DCAF15, REXO1, MAP2K2, ZCCHC3, TSSC4, MBD3, DUSP8, CTU2, PITX3, KLF16, RFX1, HAUS7, CARM1, STRA8, OR52B3P, AXIN1, TREX2, PHRF1, AC079325.5, RP11-146F11.2, U51561.1, RPL5P21, UBE2V1P11,
AC006026.1, CCL1, GGTLC1, HMGA1P5, OR4F8P, RP11-700P18.2, TRMT61A, CFAP73, RP4-706A16.3, EIF4BP4, AC092610.12, RP11-63K6.4, CAPN15, AC108448.2, TPT1P6, MED25, SIRT6, DNASE2B, YIPF2, CSNK1G2, HDAC10, DBIP2, PPP1R37, RPL3P13, KRTAP5-5,
DOHH, RPL39P34, KMT5C, DEFT1P, RP11-585F1.8, FUNDC2P4, KCNK7, UTF1, BORCS8-MEF2B, RP13-228J13.5, XAB2, STK11, RP11-565J7.1, BCAS2P1, RP11-130L8.3, SGTA, TMSB4XP1, ESX1, KRTAP5-1, EIF5AP4, RBM10, TCF15, RP11-446E24.4, AC009474.2, FAM89B,
DMRTC1, C1QTNF4, LDHAL6DP, AC079741.2, CH17-124M20.1, SPATA2L, SPDYE17, PIAS4, CNN2P9, LRRC24, RP11-392E22.3, IGLJ1, RP11-419N10.5, NCAPH2, OR1F12P, MAP3K10, PIM3, DNM2, TUBGCP6, TMEM259, AP000349.1, AP000349.2, H2AZP6, RP11-26H16.4, RP11-51L5.2,
CDAN1, POLR3H, DCLRE1CP1, RP11-139K1.2, RPSAP61, TAB1, SAMD1, FBRSL1, HNRNPA1P63, MRRFP1, FKBP8, ZNF787, PRR14, SART1, CDC34, LRRC56, SSBP4, RP11-357K9.2, RPL3P4, CTB-47B8.1, ZNF358, LMF2, CFAP61, FZR1, SCT,
QTRT1, FOXD4, RP11-746M1.8, EXOC3L1, DUS3L, POLRMT, BRD1, KRT18P50, RP11-34P13.15, CLCN7, RP11-152F13.10, BCL7B, CAPN10, RP11-351O1.3, MAP3K11, GEMIN8P4, IPO13, UBXN6, TBC1D22A, MED26, ZFPM1, RP11-79D8.2, NELFA, PRR22, RP11-416A17.1,
KAT5, AC006195.2, RPRML, UBALD1, RPL23AP41, EIF4HP2, HPS6, TYK2, RP11-494O16.3, PHF5A, ZNF628, ANO8, RCC1L, MTND1P22, CXXC1, PNPLA6, CLASRP, CTB-50L17.10, TRABD, MAP2K7, WIZ, SCYL1, TBC1D10B, CDK11B, MTND3P21,
SOWAHD, ZBTB17, MTND6P24, ZNF865, ABHD17A, B3GALT6, E4F1, ARTN, DVL1, AKAP8, SELENOO, MED15, DGKZP1, EEF1B2P3, ESS2, RELA, TMEM240, B3GAT3, SLC66A1, GSK3A, ATF4, AC093838.4, CTBP1, RTEL1, RANGAP1,
KLHL17, INPP5E, SCAF1, SOX15, PTGES3P1, ATF4P3, STK11IP, RNH1, DNAJC30, ZFTRAF1, GZF1, ALG12, CENPB, TSPAN17, ATP5MC2P4, BTBD2, ATF6B, TLE5, MLLT1, PPP1R12C, PIDD1, BTNL2, MYPOP, RAB41, RP11-159H22.1,
C19orf18, ZNF598, CYP1D1P, TRBJ2-6, NPHP4, MID1IP1, GTF2F1, CTDP1, DHX34, RP11-147K6.1, TBC1D20, GHDC, OGFR, PGAP6, TPT1P7, WDR91, ZNF777, TEPSIN, PPP1R2P6, PANK4, TXNP5, GMPSP1, RP11-428P16.2, ZNF579, ROM1,
RNPEPL1, FO538757.1, SCNN1D, GATD1, TPGS1, PWWP2B, TRAPPC14, TRIM8, POLL, AGAP3, ST13P13, NCLN, BOP1, ATAD3A, PKN1, TIMM29, EGLN2, AP2A1, APBA3, LOC440461, LEMD2, RP11-1070B7.2, C1orf159, CCDC61, RNF187,
RNF126P1, MIB2, IRF2BP1, TNFSF12, TUBGCP2, FAAP100, KIAA2013, RCCD1, YJU2B, CHKB, GPR3, SF3A2, ACTMAP, CCDC137, GPR26, TRIR, RP11-730A19.7, RP11-14K2.1, RP11-20O24.4, VPS37D, RBM42, TMEM214, ZDHHC8, ADH5P4, DUS1L
